Relations of Homo sapiens GCN1 in curated interaction databases, through Pathway Commons

GCN1 interacts with AAR2 (BioGRID) [PMID 28515276]; ABCC6 (BioGRID) [PMID 29704455]; ACAT1 (BioGRID) [PMID 22939629]; ACE2 (BioGRID) [PMID 36057605]; ACP3 (BioGRID) [PMID 28675297]; ADAR (BioGRID) [PMID 32433965]; ADARB1 (BioGRID) [PMID 32433965]; ADGRG2 (HPRD) [PMID 15174051]; ADRA1B (HPRD) [PMID 15174051]; AGA (HPRD) [PMID 15174051]; AGO2 (IntAct) [PMID 17932509]; AGR2 (BioGRID) [PMID 30575818]; AHSG (HPRD) [PMID 15174051]; AIRE (BioGRID) [PMID 27365398]; ALB (IntAct/BioGRID/HPRD) [PMID 15174051]; AMPD3 (HPRD) [PMID 15174051]; ANKRD55 (BioGRID) [PMID 31620119]; ANLN (BioGRID) [PMID 31586073]; ANXA5 (BioGRID) [PMID 26344197]; AP1M1 (HPRD) [PMID 15174051]; AP4E1 (HPRD) [PMID 15174051]; APOA1 (HPRD) [PMID 15174051]; APOA2 (HPRD) [PMID 15174051]; APOA4 (HPRD) [PMID 15174051]; APOC1 (HPRD) [PMID 15174051].
GCN1 interacts with APOC2 (HPRD) [PMID 15174051]; APOC3 (HPRD) [PMID 15174051]; APOE (HPRD) [PMID 15174051]; APP (IntAct) [PMID 30664241]; AQP3 (BioGRID) [PMID 33961781]; AR (BioGRID) [PMID 32814769]; ARL10 (BioGRID) [PMID 35844135]; ARMC6 (IntAct/BioGRID) [PMID 26496610]; ASB5 (BioGRID) [PMID 24337577]; ASXL1 (BioGRID) [PMID 32683582]; ATG16L1 (BioGRID) [PMID 30196744]; ATM (HPRD) [PMID 15174051]; ATXN3 (BioGRID) [PMID 30455355]; AURKB (IntAct/BioGRID) [PMID 32707033]; AXL (IntAct/BioGRID) [PMID 35384245]; BAP1 (BioGRID) [PMID 34591877, 35446349]; BBC3 (HPRD) [PMID 15174051]; BCL2L14 (BioGRID) [PMID 30833792]; BCR (IntAct/BioGRID) [PMID 32707033]; BIRC3 (BioGRID) [PMID 30948266]; BMI1 (BioGRID) [PMID 24457600]; BRCA1 (BioGRID) [PMID 26831064]; BRF2 (IntAct/BioGRID) [PMID 17353931]; BSG (IntAct/BioGRID) [PMID 26186194, 28514442, 33961781]; BUB1B (IntAct/BioGRID) [PMID 32707033].
GCN1 interacts with BZW1 (BioGRID) [PMID 35831314]; C4orf3 (IntAct/BioGRID) [PMID 26186194, 28514442, 33961781]; CABLES1 (HPRD) [PMID 15174051]; CAMK2D (IntAct/BioGRID) [PMID 32707033]; CAMKK2 (IntAct/BioGRID) [PMID 20562859]; CAMTA1 (HPRD) [PMID 15174051]; CASP4 (IntAct/BioGRID) [PMID 17353931]; CCDC8 (BioGRID) [PMID 24711643]; CCNC (IntAct) [PMID 19047373]; CCND1 (BioGRID) [PMID 21654808]; CCNF (BioGRID) [PMID 36114006]; CCT2 (IntAct) [PMID 19047373]; CCT3 (IntAct) [PMID 19047373]; CCT4 (IntAct) [PMID 19047373]; CCT5 (IntAct) [PMID 19047373]; CCT6A (IntAct) [PMID 19047373]; CCT7 (IntAct) [PMID 19047373]; CCT8 (IntAct) [PMID 19047373]; CD274 (IntAct/BioGRID) [PMID 26186194, 28514442, 36376293]; CD40 (BioGRID) [PMID 33961781]; CDC34 (BioGRID) [PMID 29564676]; CDC45 (HPRD) [PMID 15174051]; CDC5L (IntAct/BioGRID) [PMID 11101529, 20467437, 35831314]; CDCP1 (HPRD) [PMID 15174051]; CDH1 (BioGRID) [PMID 25468996].
GCN1 interacts with CDK19 (IntAct) [PMID 19047373]; CDK2 (BioGRID) [PMID 21319273]; CDK20 (IntAct/BioGRID) [PMID 32707033]; CDK8 (IntAct) [PMID 19047373]; CEP44 (HPRD) [PMID 15174051]; CFB (HPRD) [PMID 15174051]; CFD (HPRD) [PMID 15174051]; CFH (HPRD) [PMID 15174051]; CFTR (IntAct) [PMID 31324722, 36012204]; CHKB (HPRD) [PMID 15174051]; CHMP4B (BioGRID) [PMID 31586073]; CHRM4 (IntAct/BioGRID) [PMID 28514442]; CHUK (IntAct/BioGRID) [PMID 32707033]; CIAO2A (BioGRID) [PMID 33961781]; CIT (BioGRID) [PMID 31586073]; CLCA2 (HPRD) [PMID 15174051]; CLN3 (IntAct/BioGRID) [PMID 20562859, 23464991]; CLN6 (IntAct) [PMID 30177828]; CNOT1 (HPRD) [PMID 15174051]; COMTD1 (BioGRID) [PMID 33961781]; COPA (BioGRID) [PMID 26344197]; COPG1 (BioGRID) [PMID 26344197]; COQ8A (IntAct/BioGRID) [PMID 32707033]; CRB1 (HPRD) [PMID 15174051]; CREM (BioGRID) [PMID 35227662].
GCN1 interacts with CROT (HPRD) [PMID 15174051]; CRY2 (BioGRID) [PMID 25756610]; CSNK1A1 (BioGRID) [PMID 27684187]; CSNK2A2 (BioGRID) [PMID 35271311]; CST3 (HPRD) [PMID 15174051]; CTSL (HPRD) [PMID 15174051]; CUL3 (BioGRID) [PMID 35563538]; CUL7 (BioGRID) [PMID 24711643]; CWC15 (BioGRID) [PMID 35831314]; CYLD (BioGRID) [PMID 31067453]; DCD (HPRD) [PMID 15174051]; DDRGK1 (BioGRID) [PMID 32807901]; DERL1 (HPRD) [PMID 15174051]; DGKG (HPRD) [PMID 15174051]; DICER1 (HPRD) [PMID 15174051]; DMD (HPRD) [PMID 15174051]; DNAI2 (BioGRID) [PMID 33961781]; DNMT1 (BioGRID) [PMID 26344197]; DOCK3 (IntAct/BioGRID) [PMID 32203420]; DUSP2 (BioGRID) [PMID 28675297]; DUSP22 (BioGRID) [PMID 28675297]; DYNC1H1 (BioGRID) [PMID 35831314]; ECH1 (IntAct) [PMID 29426014]; EEF1AKMT3 (BioGRID) [PMID 33961781]; EFTUD2 (BioGRID) [PMID 28515276].
GCN1 interacts with EGFR (BioGRID) [PMID 23956138]; EGLN3 (BioGRID) [PMID 26972000]; EIF2AK4 (BioGRID) [PMID 36638793]; EIF2D (BioGRID) [PMID 26344197]; EIF2S2 (BioGRID) [PMID 22863883]; EMC1 (BioGRID) [PMID 27342126]; EP300 (BioGRID) [PMID 33742100]; EPB41L1 (BioGRID) [PMID 22863883]; ERCC3 (BioGRID) [PMID 17643375]; ESR1 (BioGRID) [PMID 26487511]; EZH2 (BioGRID) [PMID 27634302, 36517590]; F2 (HPRD) [PMID 15174051]; F2RL1 (BioGRID) [PMID 33961781]; F7 (HPRD) [PMID 15174051]; FAF2 (IntAct/BioGRID) [PMID 22119785]; FBXO6 (BioGRID) [PMID 22268729]; FBXW7 (BioGRID) [PMID 33658012]; FGA (HPRD) [PMID 15174051]; FLT1 (IntAct/BioGRID) [PMID 35384245]; FLT3 (IntAct/BioGRID) [PMID 35384245]; FLT4 (IntAct/BioGRID) [PMID 35384245]; FN1 (BioGRID/HPRD) [PMID 15174051, 19738201]; FPR1 (BioGRID) [PMID 33961781]; FSCN1 (BioGRID) [PMID 31298480]; G3BP1 (IntAct) [PMID 34901782].
GCN1 interacts with GABBR1 (HPRD) [PMID 15174051]; GABRA1 (BioGRID) [PMID 36030824]; GARIN5B (HPRD) [PMID 15174051]; GBF1 (BioGRID) [PMID 31519766]; GFAP (HPRD) [PMID 15174051]; GJC2 (HPRD) [PMID 15174051]; GPR182 (BioGRID) [PMID 33961781]; GPR45 (BioGRID) [PMID 33961781]; GRAP2 (HPRD) [PMID 15174051]; GRK6 (IntAct/BioGRID) [PMID 32707033]; GRWD1 (BioGRID) [PMID 29991511]; GSN (HPRD) [PMID 15174051]; GTF2A1 (BioGRID) [PMID 17643375]; HAPSTR1 (BioGRID) [PMID 35776542]; HARS1 (BioGRID) [PMID 26344197]; HDAC1 (IntAct/BioGRID) [PMID 26949739, 34709266]; HDAC11 (IntAct/BioGRID) [PMID 23752268]; HDAC5 (BioGRID) [PMID 21081666]; HECTD1 (BioGRID) [PMID 33711283]; HELLS (BioGRID) [PMID 26344197]; HERC2 (IntAct) [PMID 29426014]; HIF1A (BioGRID) [PMID 27320910]; HLA-B (BioGRID) [PMID 33961781]; HNRNPA3 (BioGRID) [PMID 22939629]; HNRNPL (BioGRID) [PMID 22939629].
GCN1 interacts with HP (HPRD) [PMID 15174051]; HPX (HPRD) [PMID 15174051]; HSPA1A (BioGRID) [PMID 22939629, 32687490]; HSPA1B (BioGRID) [PMID 22939629, 32687490]; HSPA7 (BioGRID) [PMID 22939629, 32687490]; HSPA8 (BioGRID) [PMID 35831314]; HSPB1 (BioGRID) [PMID 30669930]; IFITM3 (BioGRID) [PMID 30833792]; IGDCC4 (HPRD) [PMID 15174051]; IGF1R (IntAct/BioGRID) [PMID 35384245]; IGHG1 (HPRD) [PMID 15174051]; IGHM (BioGRID) [PMID 33961781]; IGKC (HPRD) [PMID 15174051]; IKBKG (IntAct) [PMID 14743216]; IL13RA2 (IntAct/BioGRID) [PMID 28514442, 33961781]; ILF2 (BioGRID) [PMID 35831314]; ILK (IntAct/BioGRID) [PMID 23455922, 25852190, 32707033]; INF2 (BioGRID) [PMID 22939629]; IRAK1 (IntAct/BioGRID) [PMID 32707033]; ISG15 (BioGRID) [PMID 33024031]; ITGA2 (HPRD) [PMID 15174051]; ITGA4 (BioGRID) [PMID 22623428]; ITGB5 (HPRD) [PMID 15174051]; ITIH1 (HPRD) [PMID 15174051]; JAK3 (IntAct/BioGRID) [PMID 32707033].
GCN1 interacts with JARID2 (HPRD) [PMID 15174051]; JUN (IntAct) [PMID 25609649]; KCNMA1 (HPRD) [PMID 15174051]; KCTD9 (BioGRID) [PMID 36055981]; KDM1A (BioGRID) [PMID 34709266]; KIF14 (BioGRID) [PMID 31586073]; KIF20A (BioGRID) [PMID 31586073]; KIF23 (BioGRID) [PMID 31586073]; KLK3 (HPRD) [PMID 15174051]; KRT1 (HPRD) [PMID 15174051]; KRT10 (HPRD) [PMID 15174051]; KRT13 (HPRD) [PMID 15174051]; KRT14 (HPRD) [PMID 15174051]; KRT16 (HPRD) [PMID 15174051]; KRT5 (HPRD) [PMID 15174051]; KRT6A (HPRD) [PMID 15174051]; KRT6B (HPRD) [PMID 15174051]; KRT9 (HPRD) [PMID 15174051]; LAT (HPRD) [PMID 15174051]; LATS2 (IntAct/BioGRID) [PMID 32707033]; LDB3 (HPRD) [PMID 15174051]; LGR4 (BioGRID) [PMID 24639526]; LIMK2 (IntAct/BioGRID) [PMID 32707033]; LMBR1L (BioGRID) [PMID 31073040]; LRRC31 (BioGRID) [PMID 33005030].
GCN1 interacts with MAGEA6 (BioGRID) [PMID 17353931]; MAGED1 (IntAct/BioGRID) [PMID 17353931]; MAGEL2 (BioGRID) [PMID 34265304]; MAP2K7 (IntAct/BioGRID) [PMID 32707033]; MAP4K1 (IntAct/BioGRID) [PMID 32707033]; MAPK12 (IntAct/BioGRID) [PMID 32707033]; MAPK4 (IntAct/BioGRID) [PMID 32707033]; MAPT (IntAct) [PMID 26269332]; MAS1 (IntAct/BioGRID) [PMID 28514442]; MAST2 (IntAct/BioGRID) [PMID 17353931]; MCM2 (BioGRID) [PMID 25963833]; MED12 (IntAct) [PMID 19047373]; MED13 (IntAct) [PMID 19047373]; MED14 (IntAct) [PMID 19047373]; MED19 (IntAct) [PMID 15175163]; MED24 (IntAct) [PMID 19047373]; MED29 (IntAct) [PMID 15175163]; MED9 (IntAct) [PMID 15175163]; METTL14 (BioGRID) [PMID 36597993]; MFSD4A (BioGRID) [PMID 33961781]; MIA2 (HPRD) [PMID 15174051]; MIB1 (BioGRID) [PMID 31462741]; MLF2 (BioGRID) [PMID 22863883]; MOB3C (BioGRID) [PMID 37536630]; MS4A4A (BioGRID) [PMID 30833792].
GCN1 interacts with MST1R (IntAct/BioGRID) [PMID 35384245]; MYC (IntAct/BioGRID) [PMID 17314511, 17353931, 20936779, 29467282]; MYL4 (HPRD) [PMID 15174051]; MYO10 (BioGRID) [PMID 36861887]; NAA40 (BioGRID) [PMID 33916271]; NCBP1 (IntAct/BioGRID) [PMID 26496610]; NCOA3 (HPRD) [PMID 15174051]; NDN (IntAct/BioGRID) [PMID 32529326]; NDUFA5 (BioGRID) [PMID 22939629]; NEDD8 (IntAct) [PMID 18274552]; NEK6 (BioGRID) [PMID 17353931]; NEK7 (IntAct/BioGRID) [PMID 32707033]; NLRC4 (HPRD) [PMID 15174051]; NPC1 (BioGRID) [PMID 33144569]; NPHS1 (HPRD) [PMID 15174051]; NPTN (BioGRID) [PMID 33961781]; NPY2R (IntAct/BioGRID) [PMID 28514442]; NR2C2 (BioGRID) [PMID 30463901]; NRAS (IntAct) [PMID 34591642]; NRBP2 (IntAct/BioGRID) [PMID 32707033]; NTRK1 (BioGRID) [PMID 25921289]; OBSL1 (BioGRID/HPRD) [PMID 15174051, 24711643]; OPALIN (BioGRID) [PMID 33961781]; OPRM1 (IntAct/BioGRID) [PMID 28514442]; OR2T6 (HPRD) [PMID 15174051].
GCN1 interacts with OR3A2 (HPRD) [PMID 15174051]; OR8D2 (HPRD) [PMID 15174051]; P2RY6 (BioGRID) [PMID 30833792]; P2RY8 (BioGRID) [PMID 33961781]; PAK1 (IntAct/BioGRID) [PMID 31980649]; PALB2 (HPRD) [PMID 15174051]; PCDH1 (HPRD) [PMID 15174051]; PCED1B (HPRD) [PMID 15174051]; PDCD6 (BioGRID) [PMID 22939629]; PDE4B (HPRD) [PMID 15174051]; PDK4 (IntAct/BioGRID) [PMID 32707033]; PDS5A (BioGRID) [PMID 31010829]; PDZRN4 (HPRD) [PMID 15174051]; PEG3 (HPRD) [PMID 15174051]; PF4V1 (HPRD) [PMID 15174051]; PGRMC1 (BioGRID) [PMID 22939629]; PHB1 (BioGRID) [PMID 27025967]; PHKG2 (IntAct/BioGRID) [PMID 23455922]; PHLPP1 (BioGRID) [PMID 33397691]; PIH1D1 (BioGRID) [PMID 28515276]; PINK1 (BioGRID) [PMID 31300519]; PLA2G4F (HPRD) [PMID 15174051]; PLAG1 (HPRD) [PMID 15174051]; PLD3 (BioGRID) [PMID 35007762]; PLD6 (BioGRID) [PMID 35007762].
GCN1 interacts with PLEKHA4 (BioGRID) [PMID 31091453]; PLEKHG4 (IntAct/BioGRID) [PMID 32203420]; PLRG1 (BioGRID) [PMID 35831314]; POMK (IntAct/BioGRID) [PMID 32707033]; POU5F1 (BioGRID) [PMID 26687479]; POU6F2 (HPRD) [PMID 15174051]; PPBP (HPRD) [PMID 15174051]; PPM1A (IntAct/BioGRID) [PMID 27880917]; PPP1CA (BioGRID) [PMID 35831314]; PPP6C (BioGRID) [PMID 27684187]; PPT1 (BioGRID) [PMID 26217791]; PRC1 (BioGRID) [PMID 31586073]; PRG4 (HPRD) [PMID 15174051]; PRKAB2 (BioGRID) [PMID 20562859]; PRKAG3 (IntAct/BioGRID) [PMID 32707033]; PRKDC (IntAct/BioGRID) [PMID 19047373, 35831314]; PRKN (BioGRID) [PMID 32929329]; PROKR1 (BioGRID) [PMID 33961781]; PRPF19 (BioGRID) [PMID 35831314]; PRSS3 (HPRD) [PMID 15174051]; PSKH2 (IntAct/BioGRID) [PMID 32707033]; PSMB8 (BioGRID) [PMID 22863883]; PTBP3 (IntAct) [PMID 22575643]; PTP4A3 (IntAct/BioGRID) [PMID 17353931]; PTPMT1 (BioGRID) [PMID 28675297].
GCN1 interacts with PTPRA (BioGRID) [PMID 28675297]; PTPRH (BioGRID) [PMID 28675297]; PTPRM (BioGRID) [PMID 28675297]; PTPRN2 (BioGRID) [PMID 28675297]; PTPRS (BioGRID) [PMID 28675297]; QTRT2 (HPRD) [PMID 15174051]; RAB5IF (IntAct/BioGRID) [PMID 17353931]; RAD18 (BioGRID) [PMID 27377895]; RAF1 (IntAct/BioGRID) [PMID 31980649, 36244648]; RALB (IntAct/BioGRID) [PMID 31980649]; RANBP2 (HPRD) [PMID 15174051]; RANBP3 (HPRD) [PMID 15174051]; RBBP6 (HPRD) [PMID 18851979]; RBM39 (BioGRID) [PMID 28302793]; RBMX (BioGRID) [PMID 35831314]; RC3H1 (BioGRID) [PMID 26170170]; RCOR1 (BioGRID) [PMID 34709266]; RELA (IntAct) [PMID 14743216]; RESF1 (HPRD) [PMID 15174051]; RHOA (IntAct/BioGRID) [PMID 31980649]; RICTOR (BioGRID) [PMID 35973513]; RIGI (BioGRID) [PMID 32513696]; RIOK1 (BioGRID) [PMID 21081503]; RIPK4 (IntAct/BioGRID) [PMID 26972000]; RLF (HPRD) [PMID 15174051].
GCN1 interacts with RNF113A (BioGRID) [PMID 35819319]; RNF14 (BioGRID) [PMID 36638793]; RNF144A (BioGRID) [PMID 29212245]; RNF2 (BioGRID) [PMID 24457600]; RNF25 (BioGRID) [PMID 36638793]; RNF43 (BioGRID) [PMID 34702444]; RPL7 (BioGRID) [PMID 36638793]; RPS13 (BioGRID) [PMID 36638793]; RPS20 (BioGRID) [PMID 34079125]; RPS6KL1 (IntAct/BioGRID) [PMID 32707033]; RRP1B (IntAct) [PMID 20926688]; RUFY1 (BioGRID) [PMID 36282215]; RYBP (IntAct) [PMID 34316702]; RYR2 (HPRD) [PMID 15174051]; SACS (HPRD) [PMID 15174051]; SAFB (BioGRID) [PMID 22939629]; SCAF1 (HPRD) [PMID 15174051]; SCN2B (BioGRID) [PMID 26186194]; SCN3B (IntAct/BioGRID) [PMID 28514442]; SCN5A (HPRD) [PMID 15174051]; SCYL1 (IntAct/BioGRID) [PMID 32707033]; SDC3 (BioGRID) [PMID 28675297]; SDHA (BioGRID) [PMID 22939629]; SEC61B (HPRD) [PMID 15174051]; SEMA6C (HPRD) [PMID 15174051].
GCN1 interacts with SERPING1 (HPRD) [PMID 15174051]; SETX (HPRD) [PMID 15174051]; SF3B1 (BioGRID) [PMID 35831314]; SF3B2 (BioGRID) [PMID 35831314]; SF3B4 (BioGRID) [PMID 35831314]; SFPQ (BioGRID) [PMID 35831314]; SGO2 (HPRD) [PMID 15174051]; SH3BP5 (HPRD) [PMID 15174051]; SINHCAF (BioGRID) [PMID 22865885]; SIRT7 (BioGRID) [PMID 22586326]; SLA2 (HPRD) [PMID 15174051]; SLC15A3 (BioGRID) [PMID 30833792]; SLC16A11 (IntAct) [PMID 28666119]; SLC1A5 (HPRD) [PMID 15174051]; SLC25A13 (HPRD) [PMID 15174051]; SLC2A1 (BioGRID) [PMID 33961781]; SLC9A8 (HPRD) [PMID 15174051]; SMAD1 (BIND) [PMID 15231748]; SMC1A (BioGRID) [PMID 31010829]; SMC3 (BioGRID) [PMID 31010829]; SNAI1 (BioGRID) [PMID 29331416]; SNCA (BioGRID) [PMID 36634849]; SNRNP70 (BioGRID) [PMID 22939629, 29802200]; SNRPA (BioGRID) [PMID 35831314]; SNRPD1 (BioGRID) [PMID 35831314].
GCN1 interacts with SNRPD2 (BioGRID) [PMID 35831314]; SNRPD3 (BioGRID) [PMID 35831314]; SNW1 (IntAct/BioGRID) [PMID 20467437, 26344197]; SORBS3 (HPRD) [PMID 15174051]; SOX2 (IntAct/BioGRID) [PMID 23667531, 34732716]; SPAST (HPRD) [PMID 15174051]; SPATA31A7 (HPRD) [PMID 15174051]; SREBF1 (BioGRID) [PMID 20534441]; SRRM1 (BioGRID) [PMID 35831314]; SRSF1 (BioGRID) [PMID 22939629, 35831314]; SRSF2 (BioGRID) [PMID 35831314]; SRSF3 (BioGRID) [PMID 22939629]; ST13 (HPRD) [PMID 15174051]; STAG2 (BioGRID) [PMID 31010829]; STAU1 (BioGRID) [PMID 23125841, 30948266, 36232890]; STIP1 (BioGRID) [PMID 33239621]; STK32B (IntAct/BioGRID) [PMID 32707033]; STK32C (IntAct/BioGRID) [PMID 32707033]; STOM (IntAct/BioGRID) [PMID 27173435]; SUMO2 (BioGRID) [PMID 32786267]; SUZ12 (BioGRID) [PMID 24457600, 27634302]; TCP1 (IntAct) [PMID 19047373]; TES (BioGRID) [PMID 28378594]; TESK2 (IntAct/BioGRID) [PMID 32707033]; THRAP3 (HPRD) [PMID 15174051].
GCN1 interacts with TIAM1 (HPRD) [PMID 15174051]; TIPARP (BioGRID) [PMID 35439318]; TLN2 (HPRD) [PMID 15174051]; TMEM115 (HPRD) [PMID 15174051]; TMEM41B (BioGRID) [PMID 30352685]; TMPO (BioGRID) [PMID 28902428]; TNFRSF14 (BioGRID) [PMID 17353931]; TNFRSF1A (IntAct) [PMID 14743216]; TNFRSF1B (IntAct) [PMID 14743216]; TNFSF13B (BioGRID) [PMID 30833792]; TOP2A (BioGRID) [PMID 35831314]; TOP3B (BioGRID) [PMID 35748872]; TPTE (IntAct/BioGRID) [PMID 27880917, 28330616, 28675297]; TPTE2 (BioGRID) [PMID 28675297]; TRA2B (BioGRID) [PMID 22939629]; TRAF6 (IntAct) [PMID 17353931]; TRAPPC11 (HPRD) [PMID 15174051]; TRIM28 (BioGRID) [PMID 29955894]; TRIM67 (BioGRID) [PMID 36215168]; TSC22D1 (IntAct/BioGRID/HPRD) [PMID 15174051, 17353931]; TTN (HPRD) [PMID 15174051]; TTPAL (HPRD) [PMID 15174051]; TTR (HPRD) [PMID 15174051]; TUBA1C (IntAct/BioGRID) [PMID 26496610]; TUBG1 (IntAct/BioGRID) [PMID 26496610].
GCN1 interacts with UBAC2 (IntAct/BioGRID) [PMID 22119785]; UBE2A (BioGRID) [PMID 28031328]; UBQLN2 (BioGRID) [PMID 30442662]; UBR5 (BioGRID) [PMID 32867711]; UNC93B1 (BioGRID) [PMID 30833792]; USP19 (IntAct/BioGRID) [PMID 19615732]; VCAM1 (IntAct/BioGRID) [PMID 19738201, 22623428]; VIPR1 (BioGRID) [PMID 33961781]; VIRMA (BioGRID) [PMID 29507755]; WAPL (BioGRID) [PMID 31010829]; WDR5 (BioGRID) [PMID 33022573]; WDR76 (BioGRID) [PMID 31353912]; WIPI2 (IntAct/BioGRID) [PMID 20562859]; WWOX (BioGRID) [PMID 30619736]; XRCC3 (IntAct/BioGRID) [PMID 26496610]; YWHAQ (BioGRID) [PMID 15161933]; YWHAZ (IntAct) [PMID 15161933]; ZBTB7A (BioGRID) [PMID 26446488]; ZDHHC5 (IntAct) [PMID 31402609]; ZNF232 (HPRD) [PMID 15174051]; ZNF292 (HPRD) [PMID 15174051]; ZNF598 (BioGRID) [PMID 28685749]; ZNF746 (BioGRID) [PMID 25315684]; ZRANB1 (BioGRID) [PMID 35944360].
GCN1 is in a complex with BCAS2 (CORUM) [PMID 11101529]; BZW1 (CORUM) [PMID 11101529]; CDC5L (CORUM) [PMID 11101529]; CWC15 (CORUM) [PMID 11101529]; DYNC1H1 (CORUM) [PMID 11101529]; HSPA8 (CORUM) [PMID 11101529]; ILF2 (CORUM) [PMID 11101529]; PLRG1 (CORUM) [PMID 11101529]; PPM1D (CORUM) [PMID 11101529]; PPP1CA (CORUM) [PMID 11101529]; PRKDC (CORUM) [PMID 11101529]; PRPF19 (CORUM) [PMID 11101529]; RBMX (CORUM) [PMID 11101529]; SCAF8 (CORUM) [PMID 11101529]; SF3B1 (CORUM) [PMID 11101529]; SF3B2 (CORUM) [PMID 11101529]; SF3B4 (CORUM) [PMID 11101529]; SFI1 (CORUM) [PMID 11101529]; SFPQ (CORUM) [PMID 11101529]; SNRPA (CORUM) [PMID 11101529]; SNRPA1 (CORUM) [PMID 11101529]; SNRPD1 (CORUM) [PMID 11101529]; SNRPD2 (CORUM) [PMID 11101529]; SNRPD3 (CORUM) [PMID 11101529]; SRRM1 (CORUM) [PMID 11101529].
GCN1 is in a complex with SRSF1 (CORUM) [PMID 11101529]; SRSF2 (CORUM) [PMID 11101529]; TCF4 (CORUM) [PMID 11101529]; TOP2A (CORUM) [PMID 11101529].